GOBP_ENDONUCLEOLYTIC_CLEAVAGE_IN_5_ETS_OF_TRICISTRONIC_RRNA_TRANSCRIPT_SSU_RRNA_5_8S_RRNA_LSU_RRNA
Homo sapiens, MSigDB 2026.2.Hs, GO biological process

endonucleolytic cleavage in 5'-ETS of tricistronic rRNA transcript (SSU-rRNA, 5.8S rRNA, LSU-rRNA)

Exact source: GO:0000480

Members (9):
- ABT1 (activator of basal transcription 1)
- NOP14 (NOP14 nucleolar protein)
- NOP9 (NOP9 nucleolar protein)
- PDCD11 (programmed cell death 11)
- RCL1 (RNA terminal phosphate cyclase like 1)
- TBL3 (transducin beta like 3)
- UTP18 (UTP18 small subunit processome component)
- UTP20 (UTP20 small subunit processome component)
- UTP23 (UTP23 small subunit processome component)
